Organism: Danio rerio
Source: Gene Ontology annotations
Aspect: biological process
Evidence codes: ISS sequence or structural similarity

Genes annotated directly (1):
- opa1 (OPA1 mitochondrial dynamin like GTPase): involved in, ISS

GO term: mitochondrial inner membrane fusion
The membrane organization process that joins two mitochondrial inner membranes to form a single membrane.
Identifier: GO:1990627
Synonyms: mitochondrion inner membrane fusion
Parent terms: is a inner mitochondrial membrane organization; part of mitochondrial fusion
